GO term: exo-alpha-sialidase activity
Species: Pseudomonas aeruginosa PAO1
Database: Gene Ontology annotations
Description: Catalysis of the hydrolysis of alpha-(2->3)-, alpha-(2->6)-, alpha-(2->8)-glycosidic linkages of terminal sialic residues in oligosaccharides, glycoproteins, glycolipids, colominic acid and synthetic substrates.
Identifier: GO:0004308
Parent terms: is a alpha-sialidase activity
Aspect: molecular function
Evidence codes: IBA biological aspect of ancestor; IEA electronic annotation

Genes annotated directly (1):
- PA2794: enables, IEA; IBA
